# SHR902275

Organism: Homo sapiens
Source: Probes & Drugs

Targets (4):
- RAF1 (Raf-1 proto-oncogene, serine/threonine kinase): biochemical pActivity 8.8
- BRAF (B-Raf proto-oncogene, serine/threonine kinase): biochemical pActivity 8.12
- KCNH2 (potassium voltage-gated channel subfamily H member 2): biochemical pActivity 4.71
- CYP1A2 (cytochrome P450 family 1 subfamily A member 2): biochemical pActivity 6.12
